GO term: CCR4-NOT complex
Species: Rattus norvegicus
Database: Gene Ontology annotations
Description: The Ccr4-Not complex is an eukaryotically conserved deadenylase that can initiate cytoplasmic mRNA decay, and reduce translation by releasing poly(A)-binding protein (Pab1/PABPC1). Ccr4-Not contains seven core subunits, including two poly(A)-specific exonucleases, Ccr4/CNOT6/CNOT6L and Caf1/Pop2/CNOT7/CNOT8.
Identifier: GO:0030014
Parent terms: is a intracellular protein-containing complex
Child terms with annotated genes: CCR4-NOT core complex (4)
Aspect: cellular component
Evidence codes: IBA biological aspect of ancestor; IEA electronic annotation; ISO sequence orthology; ISS sequence or structural similarity

Genes annotated directly (9):
- Cnot10 (CCR4-NOT transcription complex, subunit 10): part of, IEA; ISS; IBA; ISO
- Cnot6 (CCR4-NOT transcription complex, subunit 6): part of, ISS; IBA; ISO
- Cnot12 (CCR4-NOT transcription complex subunit 12): part of, IBA; IEA; ISO
- Cnot11 (CCR4-NOT transcription complex, subunit 11): part of, IEA; ISS; IBA; ISO
- Cnot6l (CCR4-NOT transcription complex, subunit 6-like): part of, IBA; IEA; ISO
- Tob1 (transducer of ErbB-2.1): part of, ISS; ISO
- Zfp36 (zinc finger protein 36): colocalizes with, ISS | part of, ISO
- Cnot9 (CCR4-NOT transcription complex subunit 9): part of, IEA; ISS; ISO
- Patl1 (PAT1 homolog 1, processing body mRNA decay factor): colocalizes with, ISS; IEA | part of, ISO

Genes annotated directly: part of, IEA; ISO (7):
Cnot1, Cnot2, Cnot3, Cnot4, Cnot7, Cnot8, Cpeb3
